Gene list: u2 snrnp
Species: Homo sapiens
Database: Harmonizome dataset COMPARTMENTS Text-mining Protein Localization Evidence Scores
Description: A ribonucleoprotein complex that contains small nuclear RNA U2. (Gene Ontology, GO_0005686)
Set type: cellular component
Association: protein-cellular component associations from automated text-mining of biomedical literature
Measurement: association by text-mining

Genes (87):
U2AF2, SF3A1, SF3A2, DDX46, SF3B2, SMNDC1, SNRPA, SNRPA1, PTBP1, SF1, PHF5A, U2AF1, SF3B1, RBM39, NDOR1, SRSF1, ESRP2, SKAP2, DDX47, RPL30, PPP4R3B, HNRNPA1, DDX42, SF3B4, SRSF5,
PRPF8, CHERP, DHX15, SF3B3, SRSF2, SNRNP70, RBM25, CRNKL1, AQR, SMN1, SKIC2, CPSF3, PUF60, SRRM2, CELF2, PRPF19, BPTF, PRPF6, SMN2, HNRNPDL, ASCC3, PRPF18, HNRNPC, TCERG1, HNRNPH1,
SLU7, DDX19B, RNF2, TFIP11, HFM1, DDX1, HNRNPF, PRPF3, GPR162, PCBP1, EIF4A3, DHX8, KAT2A, LSM4, MCRIP2, EP400, HNRNPL, SNRPD1, DDB2, PNN, MBNL1, RNASE1, GP1BA, CHD1, CCNA2,
RPL32, HNRNPU, EIF4E, SRRM1, TAF8, KMT2A, XPC, DDB1, NME1-NME2, SP6, ANG, SHMT1
